# GTEx Stomach 20-29 vs 60-69

Organism: Homo sapiens
Source: Enrichr library GTEx Aging Signatures 2021
Set type: genes differentially expressed between older and younger samples
Resource: https://gtexportal.org/

Up-regulated or higher (250):
RGS1, BARX2, LINC02532, GC, NCMAP, MUC6, LIPM, TUBA3C, H4C2, GUCA2B, CAPN13, ETNPPL, GOLT1A, MSLN, CHIA, SEC24AP1, GP2, GSTA3, H2BC18, SLC14A1, APOC3, PDIA2, TUSC8, PRSS16, SFTPA1,
ZIC3, LHX5, SPDEF, INS, SNORD14E, NR0B2, RAB26, ALAS2, CFC1, PSCA, RFX6, CPA2, ARX, LOC100419679, FOXA1, LRRC31, AKR7A3, ALDOB, MYCL, KRT4, KRT13, H1-4, RPS18P14, SERPINA4, FRMD1,
HBD, RPA4, VSIG2, ASNSP3, PNLIP, ELAPOR1, COL6A5, GRB7, H2BC26, SYCN, RNF128, SLC9A4, IFNG, RPL7AP26, FAM230C, LOC100505851, CARTPT, ODAM, EDAR, CELA3B, OVOL1, LOC105375166, ACY3, IRX3, CYP2U1-AS1,
SPINT1-AS1, CTRB1, GABRR1, CDKN2A, ASB11, IRF6, FAM131C, LINC00836, SLED1, PGA5, PDILT, KLHDC7A, CYP2C8, LIPF, MYH13, AQP4, TTR, LOC101927354, ZBTB20-AS4, MMP10, CLDN18, HADHAP1, RAP1GAP, PRSS1, FUT9,
FOXA2, HEPACAM2, PRSS8, CHGA, PIK3C2G, AZGP1, RHAG, FXYD4, RPSAP16, HMGCS2, CLPSL1, MTHFD2P1, H2AC7, CELA3A, GDF15, DBX2, CD24, AMY2A, HUS1B, RPL13AP12, UGT2B15, ATP4A, HNF1A-AS1, ITLN1, DUXAP8,
ABCA9-AS1, INSM1, SLC4A1, SERPINA10, RP1, EYA4, CYP11B1, PTF1A, MT1H, REG1B, KIF12, LIPH, C1orf210, TRIM50, MS4A8, B3GAT1, CTRB2, AP1M2, PLGLB1, KLK11, PRRT1B, RBPJL, IRX6, C9orf152, BHLHA15,
PRDM16-DT, SMIM22, UBE2U, PNLIPRP1, SLC18A1, POU6F2-AS1, KCNK2, CUX2, LOC107985075, B4GALNT2, HS3ST4, SLC28A2, CPLX3, RBBP8NL, MYRF-AS1, CLPS, SALL1, ABCB5, EIF3EP4, SMIM43, ESRP1, SLC26A9, PGC, MOGAT1, IRX2,
PGA3, ARHGAP40, SERPINA6, CLIC6, STX19, KDF1, TTC6, GJB1, RPS3AP38, KCNE2, MUC7, GABRA1, GUCA1C, TTC3-AS1, NCBP2L, LRRC15, KCNJ13, MAB21L4, H2BC7, B3GAT1-DT, HBA1, TMEM14EP, LINC01479, ANGPTL3, BICDL2,
CCNO, NR4A1AS, GGT6, CXCL17, SMIM11, NKX2-2, SOWAHA, TCF24, REG1A, DEFB1, PDX1, PGA4, RPSAP36, PRSS2, KLK3, FAM3B, IGFN1, GSTA1, PRR15L, HBA2, FOLR1, VSX1, HBB, H2BC4, GHRL,
MIOX, HAPLN1, NETO1, PCAT18, AFM, RPL7P16, LINC00261, TMEM125, SMARCE1P1, CGA, TMEM238L, CBLIF, TMEM171, ATP4B, NEUROD1, RPS15AP30, DNASE2B, NPHS1, GATA4, LOC101927543, ST6GALNAC4P1, SFTPB, FGB, HABP2, H1-3

Down-regulated or lower (250):
KPNA2, IL17REL, KLHDC7B, MEG9, SKA3, KNL1, LINC01605, KIF20A, CYP4F11, GPD1, KIR3DL2, PROK1, NEK2, MIR17HG, CDC25C, MIR3142HG, ENO1-AS1, MGAM2, HR, EXO1, OIP5, CASP14, BUB1, TTTY14, H3C8,
LYPD2, DLGAP1, RSPH4A, CENPF, ZFY, LYZ, TOP2A, CDC20, LINC01305, CCDC87, MYBL2, MLNR, KIF4A, FPR3, DGAT2, FOXJ1, TIAM1-AS1, KIF2C, KDM5D, AURKB, MIR22HG, TXLNGY, CDCA2, LINC01107, SPATA32,
CD163, LMNB1, SACK1D, ZSCAN1, NXNL1, IL1R2, ANTXRL, PIMREG, NLGN4Y, CEP55, ALG1L2, KRT2, GJD2-DT, CDC45, FCGBP, FCN1, DPPA4, RNASE3, MRGPRX2, UHRF1, SHCBP1, KIF24, TPX2, SIRPB1, KLK5,
AKR1C1, ASPM, LORICRIN, FAM111B, WIF1, CXCL5, RPS2P48, CNEP1R1P1, ALDH1B1, CCR9, CXCR5, CCL18, HMMR, SELE, ABRA, VRTN, LINC02188, CIDEC, BIRC5, ASF1B, CCL7, HAVCR1, FLG2, SIGLEC7, EIF1AY,
PLA2G2D, FPR1, NLRP6, CLP1, NPIPB15, CCL22, NOC2LP1, GTSE1, KCNS1, UBE2C, CXCL3, CLEC4G, LOC728488, SPIN2P1, SNORA5B, C16orf54, TRIM55, TREML3P, NUF2, ID1, EPPK1, MRPL40P1, DDX3Y, MELK, TK1,
CLEC5A, PIGO-AS1, SUCNR1, SOX11, CKAP2L, SEL1L2, GPC5-AS1, LINC02323, NNAT, KIF18B, LOC101928728, NEIL3, RP1L1, CENPA, FAM237B, RPSAP7, PI3, TREML2, DEFB4A, MMP12, HPDL, CCNB1, PRKY, RNF17, GPA33,
CD300E, KRT34, TROAP, FIBCD1, CLEC4D, MTFR2, ANKRD34B, PTAFR, FPR2, PCAT2, ECEL1, SOCS3-DT, ESCO2, FOLR3, MGAM, CEACAM4, DLGAP5, E2F2, CCL23, LINC00165, RRM2, CLSPN, SKA1, SERPINA3, MKI67,
DEPDC1B, WNT9B, ADIPOQ, KDM4E, TEX13D, MIRLET7A1HG, ANLN, PKMYT1, CCL15, LINC01132, IQGAP3, CIMAP1C, DYNLT4, MCEMP1, IL19, ESPL1, CCR7, UBXN10, NCAPH, CMA1, FOXP3, MRAP, TPSD1, TLR8, LILRA5,
UTY, ADGRG7, KRT1, CCR1, FEN1, PLA2G2F, CIDEA, CEBPE, FOSL1, FCGR1A, RPS2P32, ITM2BP1, GPR84, RNASE2, BASP1-AS1, DEPDC1, TNIP3, WFDC3, BUB1B, HJURP, SNORA15, DTL, CCDC177, LOC283387, IL1B,
OR7E29P, CR1L, KIFC1, KIF15, USP9Y, MTUS1-DT, NCAPG, KRT79, IGFBPL1, CD180, SLC6A14, SPATA3-AS1, ACBD3-AS1, MIR223HG, RPL18AP7, CTSG, SLC11A1, CR1, PBK, APOBEC3B, TMSB4Y, GAS8-AS1, TUBAL3, E2F8, MANSC4
